Organism: Sus scrofa
Source: TISSUES (Jensen lab), experiments channel; confidence from 1 to 5 (part 3 of 3)
Aspect: BrendaTissueOBO

Genes annotated directly: confidence 1, Array, continued:
NDUFS1, SERPINF1, ACP2, RSC1A1, MINPP1, ANKRD12, CNTF, VEZF1, CCNB1, IFT46, LIAS, DCTN5, CTRC, TMED3, POPDC1, PSMC5, TP53INP1, SAP30BP, FOXP3, MTCP1, EWSR1, ENG, SACK1A, NONO, GUCY1B1,
FRK, SSTR5, ARHGEF2, CTTNBP2NL, DEPDC5, SAMD4B, PRRC2A, ZGPAT, HSD3B1, NFS1, COL2A1, ZMIZ2, EXOSC6, LOC100511937, CDKN2A, RPL3, DSP, A0A287ATV8_PIG, CRYZL1, ATG7, MIR23A, CDH13, GCC2, LRRC41, RPP38,
ASH2L, AVEN, FGD4, COPB2, SLC15A2, THBS1, CYB5A, ASB1, CAPZA2, RLIM, PAK6, QTMAN, UBE2Q1, RBBP7, CDC42EP4, EIF2B5, RGL2, UBR2, RADIL, TTC3, MST1R, FBXO8, CYP2A19, C20orf194, PTPN9,
PFKFB3, SLC44A4, LZTS1, TXN2, P4HA3, KIF21A, MKRN1, CDC27, CFH, EPS8, RAB36, SGMS1, TRRAP, WBP1L, PPP4R2, NCOA4, GAP43, SCYL2, C2orf76, PSEN1, ZNF346, ALDH3A2, DUSP16, ATP1B3, NR1D2,
ST7L, EXOC7, ERO1A, NOM1, RCOR1, HSD17B12, IDH3G, MAK16, CAND1, IP6K1, SOS1, UBTD1, RMI2, GSK3A, PHF19, TRIM39, RNF224, CA13, ALMS1, USP25, LUC7L3, SPTLC2, ZBP1, HHAT, AIF1,
STRBP, TMX4, CDH16, PCDH1, CLSTN1, PTEN, PRKN, GID8, SEPTIN2, NCALD, PKP2, KCNJ16, ITGA1, ZNF606, ESRP1, MIR30D, UTP23, MAD2L1BP, TMEM68, STX7, EFNA1, LNX2, CRAT, AMFR, PIGU,
ROCK2, CD63, LHFPL1, CNDP2, RNF145, A0A5G2QSM7_PIG, C12orf29, TSPAN14, NDRG1, LRRC45, GABARAPL2, ZCCHC17, PLEKHA8, SYNGAP1, DHTKD1, LGALS3, LIMD1, RETREG3, APMAP, MTHFD2L, FBXL4, BMS1, CDK12, MTMR1, FGD3,
FAM199X, MTMR3, NFXL1, HELZ, GTF3C5, DDX10, TBC1D15, IGSF11, VAC14, GRIA3, SIKE1, CDC5L, CDS2, ATN1, SOX17, RGMA, SLC25A35, SLTM, ODF2L, USP22, KIFBP, ANP32A, NDUFA8, PFN1, NTAQ1,
CIAO1, DLD, KCNN4, TG, PDPK1, SULF2, NFKBIA, SLC25A36, CHST15, N4BP2, RIDA, BCL2L11, MAP3K2, PUM1, MGLL, HMOX2, WDFY3, RALA, VPS4B, PTGFR, ALPK1, NAPG, TAGLN2, AFF2, LSM14A,
RPL35, TIPARP, SLC25A4, PIGT, NCOA2, DPYSL2, RNGTT, CCRL2, SIRT5, ACADVL, PRMT5, KALRN, MIOS, EIF4A3, SLC46A3, MTSS1, DES, A0A287B6P1_PIG, SLC25A16, KDM6A, RBM14, LDHD, OSR1, NHS, CCT5,
MIR27A, XPO5, PAF1, KCNQ4, GALNT10, SLC36A1, RNF11, LMBR1, ZNF618, ZFC3H1, AGO1, TMEM170A, POM121C, CCNH, KCTD1, SF3B3, ARHGAP17, DOP1B, GRN, OFD1, DHRS4, VPS53, ABHD13, SFT2D1, LRIG3,
DNAJB11, FYTTD1, WRN, CCHCR1, CNTN4, GTF2I, SEMA3C, TTI2, SCML1, JTB, SPNS2, TCHHL1, NRXN2, FYN, YIPF1, VIRMA, CTIF, PLTP, ARHGAP29, SERPINB1, DYNLL1, KIF16B, RSPRY1, SEMA5A, PCNA,
GPC6, CNOT3, RAB3D, CALCRL, IDH3B, EBF1, TMEM116, TIMCC, PABPC1L, MTA3, GNL3L, POLR1D, SLC2A3, INTS14, PADI2, DLST, RBPJ, NRP1, ATP5PO, KREMEN1, KCNN3, CDCP1, MAPKAPK3, AFTPH, CYTH4,
ENOSF1, ISCA2, WDR48, CTSS, RBM8A, SLC33A2, MIR181B-2, UBL5, PLXNA1, TTC31, RND3, ZNF362, PARG, PRPF4, CREBZF, RNF111, GNAI1, BNIP3, TMEM43, SLIRP, NFX1, PI15, BLZF1, VPS13B, MSI2,
ATRN, SMAD3, TFF3, QPRT, GALNT3, TXNDC11, COMMD4, VPS37A, STXBP6, AP3M2, ADGRE5, RPP21, SLC25A44, GDF9, SOCS5, CLEC2D, ARHGEF6, LOC100622590, KDM3A, WDTC1, RBBP6, GRAMD1A, PHKA2, RTN4R, ACAT1,
SCNN1A, FCHSD2, DACH1, LMO7, FMR1, SMO, UFD1, P2RX2, AP2B1, SRP68, LUZP1, SETD2, ITGA9, DERL1, COQ6, TRMT6, KCNJ2, FGFR1, ARL1, JMY, HDAC4, SNX5, CENPM, RAB8B, PRDX4,
SEC14L1, SSR4, AGR2, ELAPOR2, SNX19, CYB5R1, GPD2, HSD11B2, HMGXB4, LOC110257159, GSTZ1, VCAN, DCUN1D3, MMS22L, SLC35A1, LYZL6, ACO1, SBDS, FAM171A1, RTTN, NCOA5, ATP6V1D, LOC100522569, DAGLA, UBXN4,
CCN2, ANKFY1, UTS2, PRMT2, DISP1, SRP9, REXO2, SYNE4, FAXDC2, ACE2, BCAS1, RNF115, DAAM2, POPDC2, MME, MTERF1, CCT3, HLCS, GALT, ZNF106, FYRD1, ANKRD16, LOC110258131, LPIN3, SPATS2L,
HSPA13, MESD, CREM, THAP11, ALG13, CD79A, ZSCAN29, SLITRK6, VCPIP1, TRDN, ZBTB7A, MYO1E, ZNF770, PPIL2, SNX1, DAB2, SLC10A7, TMEFF2, TNFRSF1B, PHACTR3, RUBCN, PHF11, GALE, EXT1, FANK1,
GFM1, UBR1, WDR76, NEDD1, LZIC, SLC7A9, HDAC1, SUN1, SYT12, NT5DC2, ASB3, SERPINH1, MAU2, RARS1, LUC7L, SLCO3A1, NR4A3, XPNPEP3, RXRB, ILK, DCAKD, WNK2, MBIP, LOC110257935, STX16-NPEPL1,
ZNF436, GRHL2, EP400, ECM1, NUBP1, DDX28, WDR7, PRELP, RAB27A, ACAA2, CARD10, RWDD4, ZNRF2, ATXN3, RABAC1, MESP2, PIGC, FZD3, CYTH1, GARRE1, HEPACAM2, TRMT2A, AIFM2, DYNLT1, COL11A2,
DRAM2, WWOX, DNMBP, NEBL, CENPK, ESYT1, CERS5, HDAC5, BABAM1, TRIM27, RAB11A, TMEM135, TMCC3, ARF5, PLXNB3, SLC6A17, MIR338, F8, LOC102161654, MIR195, NUS1, TGFBR1, CDK9, HIF1AN, ADAM19,
SGPL1, MIR1224, LONRF3, SPG11, USP32, C1orf74, COPS4, TWF1, MEGF9, CLDN10, HIGD1A, PBXIP1, LAS1L, ABCC10, SYNE2, SENP1, NSFL1C, AFG2A, PCP4L1, ZBTB11, SLC10A3, SLC37A4, CGNL1, ASCC2, N4BP1,
RFC2, LOC100152940, MAPKAPK5, ROCK1, NIFK, RIF1, CMBL, MTO1, SCN8A, CDK8, TP53BP1, SLC2A8, PARP2, KCNE5, PDE5A, VWA5B2, DGKD, XRN2, SLC8B1, CHMP4C, COG8, SERINC3, LIPA, ATG13, PPIE,
THAP5, AFDN, COG1, COL5A1, USP3, PTPN1, LOC100627167, RBKS, ADGRA3, VNN2, EXOSC8, MPHOSPH9, RGS16, HDGF, ERI3, RRP15, PPP1R15A, RPS25, C8orf37, PDPR, FUNDC2, GARS1, A0A5G2QE41_PIG, SIAE, GNB2,
BCAS3, WDR26, SSBP4, CPSF3, P4HA1, AGPAT5, TMEM245, SENP5, VPS72, DACT2, KLHL2, TPST1, PSPC1, SUPT20H, MID1, YWHAG, NRDC, ADORA2A, LSM3, TNKS, MBTD1, TP53RK, HEATR5B, BSDC1, TRIAP1,
SEC22A, SESTD1, ICA1, MAPKBP1, DNAJB2, CREBBP, MXD4, TRANK1, PARP16, DCT, ZMYM4, VMA12, RBM15, PRKCH, MLLT10, CRACR2A, CZIB, NCL, IFNGR1, ZNF862, RBM4B, C1QL4, THSD4, AGPAT2, FZD7,
PHRF1, APH1A, ATXN1L, SLC9A7, MBD2, MEF2A, NUP210, KIRREL1, CCNT1, IER3IP1, COL5A2, MMP2, EYA2, PSMD10, KDR, MYO6, C1QB, USP8, NHSL1, CCN6, CAPN6, OPTN, FAM177B, COX5B, EPS15,
EFTUD2, CYP51A1, TMOD3, HADHB, FUBP3, IDS, COPS7A, KRTCAP3, MRPS26, CDC42BPA, VMA21, CAVIN2, SNX3, TTYH2, SRSF5, TOM1L1, USP40, PBX3, PRP4K, UGCG, KIF2A, MIR182, TCP1, LRRC47, MTERF3,
LATS1, GOLGB1, XPO7, ADGRF5, TCTN1, MDN1, XPNPEP1, GFRA1, ITGA2, IRF3, FCHO2, CDK19, CDH18, CMIP, TAF15, PAPPA, SLC50A1, KDM1A, JPT2, PTPN11, ATP2B3, RNF144B, MORN4, KLF6, EIF4A1,
CHN2, PCSK1N, SMARCB1, AAK1, NGEF, THOC1, RBAK, DSG2, PPIL3, GLIS3, SUOX, AMOT, LOC100525318, DDX21, STOX2, RARS2, ZC3H15, CDKN1B, HEBP2, SCAF11, LAMTOR1, TAF4B, ANO10, UGP2, RASAL1,
APOD, TSKU, PDGFC, GATC, TMX1, NAPA, C8orf82, MAP3K3, STRN4, SLC25A12, FGD1, SEC22C, GPD1, ITGB1, LSG1, CREB3L4, NFKBIZ, GALNT5, REV3L, ZEB2, CAB39L, SNRNP200, RBM7, TM2D3, CSGALNACT2,
KCNK1, TAB3, ABRAXAS2, K7GKB8_PIG, EEF2, CALCOCO2, MTUS1, RANGAP1, MIMS2, STAG1, FCER1G, TRADD, SFMBT2, P2RY14, VPS35L, TEAD4, TOX4, SKP2, ERG, COX17, CHST3, MAPK8, SORD, POGZ, SDC2,
RNF121, ARPC5L, FXR1, DHX16, MROH1, ABCG5, ANKRD44, PA2G4, SAP130, CD2, ARID4B, KLHDC10, LMF2, PTGES, CIC, CYTH2, LONP2, KAT14, JAG2, ARID4A, CPE, F1RIK6_PIG, TADA3, PRSS36, PCIF1,
FBXO30, SLC2A4, FBXL3, GNPTAB, NECTIN3, FMOD, ZDHHC9, TBC1D22A, XRN1, ULK1, ACER3, AHCY, RUVBL1, HOOK3, NAV3, GJB1, GLYR1, TOMM7, ITPKC, GLCCI1, SLA-11, GORASP1, TSNAX, UBE2Z, TM2D2,
UBE3B, LHFPL4, UVRAG, DHX32, TMED8, SRPK1, PHC3, HDAC7, HDAC2, TMEM167B, LRRC8A, EPHA2, MCTP2, NUP133, STAT2, NBEAL1, CCNY, OSCAR, TRIM33, BACE2, ATP6V0C, ACACB, SLC16A7, AKIRIN1, LOC100153598,
CENPI, PPARA, DAAM1, CPOX, DKC1, UGT1A6, NUP98, FAIM2, HMGCS1, PCYT1A, XPC, DBT, LOC100625810, WIPF1, RBM48, PER1, LSM2, SCRN3, NNT, GADD45G, TSC1, EEF1D, PDSS2, RPL7, NOTCH2,
BLTP1, NR1I2, HECTD1, SEMA4D, RAB40B, ABR, EHHADH, HSF2BP, SETD5, NKD1, CDKN2AIP, BTBD3, RSRC2, ABCC9, KMT5A, AGPAT3, MIR9-1, PPFIBP1, RAPGEF1, BLTP3A, XK, CELF2, GATA3, CNNM3, LIMK2,
ATG3, SGCE, NCK2, AHI1, ARFIP1, CTNS, PPP2R2A, RNF144A, ATP5MC3, NPW, PHYHIPL, MSN, POLR3A, AZIN2, KPNB1, CXCL16, HMOX1, HEATR1, OPHN1, C1orf198, ITPRIP, ACADS, SRPX, SGPP1, MRPL14,
ARPC5, ST6GALNAC1, TMTC1, FHL1, NUP205, ATF2, OGFOD2, ANKRD28, WDR59, PCF11, ZBTB33, TMEM131L, KDM2A, OAS2, FKBP10, KIFAP3, PITPNB, CSMD1, RFX7, CLK2, CHD6, RCSD1, RPS8, NCBP2, EED,
RIC3, RAB23, BRCA1, TET3, MRPL13, CDK2AP1, EIF3E, TRA2B, TBXAS1, PEMT, KLHDC2, SLC5A8, TAOK2, ACTR1A, RAB26, CRBN, FOXN2, TERF2, PPIH, LOC110255326, PTAR1, DEK, GOPC, ATG5, NDUFS2,
USP19, POPDC3, CLEC18, HAMP, PGLYRP1, FAM120B, CTSZ, EMG1, LOC100624152, NHLRC2, ZNF281, SLMAP, RNF44, LRCH1, SUPV3L1, ACOT9, SCFD2, SLC49A4, KIAA1549, C4A, DELE1, ATF7, PEX6, ELMO2, TNFRSF18,
CLPTM1, SYTL2, WWP1, ELP3, CD2AP, CCDC97, SNX14, SLC9A8, WASHC4, PTGES2, SPECC1L, SUPT3H, PHB1, OSTF1, ARSL, ZNF572, ELP1, TMX3, NR2F2, GLUD1, LSMEM2, TEX10, AP3S2, PIGV, PRAP1,
ARHGAP24, IKZF5, PGAM1, PREB, NCOA3, BTD, TTC28, SLC35A2, YIPF2, RAI14, PPP2R1B, LOC100152536, USPL1, TMEM62, METTL9, TOP2A, EXOC6B, TRMT10A, RPP40, TMEM268, RETREG1, PARL, INTS9, VIT, AIFM1,
CHURC1, RBBP5, ASPH, SIX4, GPR107, NCBP3, MON2, ACADSB, RTF1, SBNO2, SSBP1, ATP11C, CDK10, RFX1, SLC33A1, RBCK1, MARK4, FIP1L1, GGACT, RPL27A, LRP6, IFT88, ERMAP, MED14, FMNL2,
EGFL8, AREL1, RAB5A, SRSF6, A0A287AX26_PIG, COQ5, HIVEP2, CGRRF1, TARBP1, RPL39, IARS2, PRR15, SMPD4, FZD6, ADGB, MAPDA, ZMIZ1, GALR3, BAIAP2, DROSHA, F1SF13_PIG, F1S7L1_PIG, DCTPP1, BICRAL, TYROBP,
MIR130B, KANSL3, BACE1, SRSF2, TVP23C, FHOD3, CARMIL1, WDR4, MYO9A, MICAL2, FCGBP, C1orf21, UBLCP1, TAF5L, SEM1, RPE, RABEP1, KIZ, TGFB2, ANOS1-2, IVD, ECE2, ADK, GPAA1, RGCC,
CIZ1, MSMO1, NBL1, NABP2, SRBD1, MEF2D, ZDHHC16, RNF139, ARIH2, CDC42SE1, RPS2, ZNF384, ITGAV, IARS1, CD86, TMEM33, KCTD3, STUB1, ORC5, CEBPG, DMTF1, ZFYVE9, CAPN15, MAP1B, LAMA4,
ZFYVE21, NPR1, ANG, C1QTNF1, VPS28, LOC100515643, SECISBP2, BCAP31, ITGB1BP1, STRADB, DHX37, CHUK, BCL2L1, RASEF, TCEA1, PRTFDC1, PDP1, ADAM12, ANO6, UBE2H, ZMYM2, CCDC47, CYP4B1, LOC100624149, TP53INP2,
CDKL5, THAP12, NMD3, GAK, CADM1, GPAM, LEMD3, P2RX5, VTN, F1RXG7_PIG, UBXN1, CCDC137, JAZF1, ZC3H7A, SEC23B, NOSTRIN, NMT1, XPO6, SHISA9, MCEE, NUP214, ZNF565, CBX5, C11orf54, ZCCHC7,
NPC1, TRIM13, MSH4, PCCA, ANGEL1, SEC24B, LAMTOR4, HUS1, RALBP1, CASD1, COG7, MINDY1, ADD1, PRKAB2, CLNS1A, PRSS23, NAXE, TRAPPC9, COA4, BSCL2, USP15, MYNN, ZNF445, KATNAL1, HSPE1,
DYNC2H1, TMEM263, ARMCX3, RILPL1, MGMT, TAPT1, FAM76A, CYGB, SLC25A11, RNF149, CCNG2, LOC100154128, PSMF1, PSAT1, L2HGDH, COG5, SREK1IP1, TMEM183A, RIC8B, LOC100522225, SOD2, RPL32, DMPK, SPOPL, ANAPC4,
CEP89, HEXA, LOC100524873, VARS2, TADA1, PDAP1, CEP20, MIR7-2, DLL1, TPT1, CCDC80, ELF2, CCNDBP1, UBP1, FKBP5, PSMD1, MMP15, SGMS2, CLEC16A, FCN1, SLIT2, BYSL, DTD1, VPS41, EPHB3,
AP5S1, MAPRE1, WT1, TESK2, PDCD11, HPSE, NUMA1, VASH1, INPPL1, RPS27L, EPHA4, LRCH3, CASTOR1, EIF4E, ZMPSTE24, LGALSL, KTN1, PCOLCE, LIG3, TMEM184C, C9orf72, VSIR, PSKH1, ADIPOR2, FAM135A,
PLEKHA3, MIR105-1, INPP5K, EAPP, HADHA, ABCB9, SLC52A3, AKAP13, NEMF, ZNF800, ATP6V0A2, PDIA4, ABCB8, KLF5, STARD10, GOSR2, TUBB1, BANK1, RNF103, RNFT2, TGFBR3, ARGLU1, PLA2G7, LARP4B, PI4KB,
STAT5B, MNAT1, F1RJS7_PIG, TMEM106B, CASP3, TLR5, MYCBP2, CRB2, SS18L2, SUCO, SLC25A1, PLPBP, ITGA3, DOCK7, SH3RF1, HYCC1, DHDDS, SORCS1, PARP8, ACER2, A0A5G2RBJ3_PIG, AP2M1, CSF3R, TXNRD2, KCNMB1,
GPR180, AGT, CASC3, AHCYL2, ATP6V1B1, ACSL4, MAP3K13, C2CD5, TCF25, BOD1L1, STXBP3, PI16, HCCS, TTLL1, TANC2, IPO11, ADRA2A, MLF2, GNA12, LDB2, NDST2, MTFR1, CCT7, DPP9, RMND5A,
PPP2R5C, RNF217, APOA1, TBC1D5, LIMCH1, ZBTB6, LRRC57, USP38, ACTG2, ZNF24, WDR47, RBM5, ELN, VKORC1L1, LOC100153205, MYADM, FAM117A, ZNF664, SGK1, AMIGO1, ZBTB41, CDK16, TTLL3, THRB, GRIN2C,
STK17A, EXOSC10, KDM4C, KYAT3, ARHGAP39, PLEKHF1, EGF, ABL2, USP1, PES1, ENOPH1, HACE1, FURIN, RAB4A, MFAP3, RAPGEF2, NACC1, TENT5A, IDH3A, WASL, CSF2RB, MIR23B, SLC25A29, ASXL2, OAT,
RPL38, TSPYL2, GTF2A1, ATP13A3, RFC3, HIBCH, TNPO1, HP, SOX13, NRROS, TMEM243, NCAPG2, CABIN1, MRPL18, ARHGEF9, DESI2, RNASEH2B, POLDIP3, C7orf25, LHPP, MKKS, XIAP, EPC2, TMEM47, CARNMT1,
MITF, ORAI3, KLF7, BCLAF3, TTC39C, PRKCA, FUT8, CYRIB, DNAJC15, HDAC9, PCNX1, SIGIRR, ADH5, FAM13C, KDM5B, RCC2, DPP8, UTP4, NDUFB2, SKIC8, PCSK5, SMC6, SNX9, LOC100519473, COMTD1,
FBXO42, DCP1B, TJP2, COL12A1, RABIF, MRPS15, PPP1R7, RB1, USF3, NRBF2, SERPINE2, CNTLN, MARCKS, ZDHHC3, NUP155, GNPTG, SORL1, BTG1, FAM20B, POC1B, CAMK2G, CMAS, IRAK3, HSPB8, DTNBP1,
PDIA6, GRAMD2A, CD55, GGA1, KLHL42, LOC100514282, MATN4, PWP1, CCT4, HR, DCUN1D5, SLC25A43, EIF2D, ADSL, OSTM1, FBXO33, C18orf25, OPA1, SRGN, PHB2, SGCD, LRRC40, DUOX2, STK36, HLF,
PSMD3, HS6ST2, PIGA, VAMP2, DPP6, ANKRD6, SETD3, ODF2, MYLK, SUCLG2, BRICD5, DUSP11, CPNE1, CWF19L2, GOLIM4, BACH2, MGST3, WWC2, MIR324, TMC7, DARS2, VGLL3, MTMR2, LPAR1, BABAM2,
DTNA, CNOT2, TMEM98, HAUS6, GPR137B, SDF4, IKZF4, PEPD, ZBTB7C, ARL6IP5, CDK13, BAZ2A, MRPL53, KCTD2, C1QA, ST6GAL1, PFN2, ARSJ, CPED1, OBI1, SET, ARL8B, SMAP1, ALKBH5, BAZ1A,
ssc-miR-199b-5p, ZNF292, MARCHF6, ORMDL3, DDX1, SPAST, SPI1, POLR2C, TRDMT1, LAMA2-2, PRCC, PIGR, POLB, SEPTIN11, RHOB, SCAF4, MYO10, SMAD2, DGCR8, KNG1, SLC25A21, MIR874, SEPTIN7, ERLIN2, ICE2,
ADGRL4, ARMCX2, ENO1, PSMD7, HBS1L, CHEK1, AP1B1, NREP, UFC1, NDUFA5, MOSPD1, HM13, ARHGEF17, CD84, F8A1, TRIM44, TTC22, HNRNPA2B1, ANKRD10, GORASP2, GTF2IRD1, ZMYM5, PPP1R3B, SACM1L, CDAN1,
HEXD, SMTN, TLE4, DNAJC1, HAS1, PTPN3, ADCK5, VSIG4, TTBK1, WSB2, ZNF280B, PRM1, EPHA7, FMO2, LOC100513889, MET, MOSPD3, NDUFB9, GATAD2B, MBTPS1, TLCD3A, FBXO9, FAM8A1, CDK6, PLS3,
CD36, RIGI, ZFAND5, SLC35G1, SMG7, APCDD1L, PREX1, RAB29, PARP1, WNK1, SLA2, DENND1B, ZNF217, PRKAG1, HIP1, SGPP2, PMPCB, BTBD7, SRC, NDUFS7, TIAL1, PPP4R3A, PCGF5, MINK1, ST14,
A0A5G2QGQ9_PIG, ANKLE2, RCOR3, HES7, SLC25A26, USP12, NUP153, RNF26, WAPL, POLD3, SCAI, PFKL, KLF12, SLC25A17, DENND6A, PRKAR1A, CNPY3, GSTA4, C6orf89, PSMD11, ABCA6, SCAF8, NPAS2, RNF41, ANXA8,
KLF4, PGAM5, UHRF2, TNFAIP3, FBXO11, LOC106506400, HPGD, IRAK4, EMCN, SLC11A1, ICA1L, PSME1, OXSM, SLC30A5, SUFU, FAM120A, MEX3A, ID4, PLOD1, KDM4A, NFYC, TLN1, USP4, RPF2, CDK18,
HEXIM2, ssc-miR-455-3p, TNS1, PRKAA2, MCM3AP, CHST2, CHL1, GOLM1, RNF167, SIDT1, TMEM203, LOC100736566, DENND1A, LACC1, BHLHE40, EHD1, AHNAK2, PCNX4, DCTN2, DENND10, LMO3, CPLX1, ADAMTS9, RPL13A, STK38,
SNX30, EXD2, MXI1, SLC30A1, TMLHE, STK35, ETFRF1, ARID5B, CERS2, EIF3D, SRGAP1, PGAM2, HYOU1, NAP1L1, VPS8, UXS1, TMEM278, SLC35B3, OLFM3, COMMD1, EFS, RGS6, MRPL38, MECP2, DR1,
KCNIP2, DENND5A, COL22A1, MIF4GD, UROS, CLUH, EDNRA, I3LAX9_PIG, NCBP1, KCTD9, IPO9, KPTN, GSG1L, PDCL3, ANAPC2, RFLNA, GBE1, SHISA5, SIK3, GDI2, MIA3, EXTL3, SLC1A1, CABLES1, BRD10,
EIF2S1, ENTPD4, BHLHA15, ZNF706, TAF2, AGK, KLHL18, C1GALT1, MTHFSD, SAV1, POLR2A, PRKD3, MANEA, IGFBP4, NHSL3, SEC23IP, DGKA, C4orf19, NEK1, ARHGAP21, RHOT1, BMP4, CRYAB, HNRNPD, PGRMC1,
ADCY9, INTS8, GALK2, TADA2A, GSTK1, CLPX, OXCT1, SERPINA1, GHRHR, IGFBP2, DIAPH2, ACACA, JMJD8, FARP1, NGLY1, GYS1, WWC1, CNPY2, UBL7, CAVIN3, RPS6KB1, RMDN1, COQ4, TENM1, MPDU1,
BDH2, SAP18, SPG7, LRPAP1, ABHD17C, MEGF6, ZBTB47, TTYH3, DXO, ERGIC3, YPEL1, AARS1, FARSB, LZTS2, RBSN, SMARCA4, WDR75, TNRC6A, NIPBL, PCGF2, ANKRD13C, IL17B, CEP295, DIABLO, CGREF1,
BAG2, TATDN2, MMS19, SLC1A5, CKB, UNK, TSEN15, ZZZ3, ERLEC1, HINT1, NUP85, NEK7, ATAD2B, GMPPA, C3, ENPP5, PI4KA, ZSCAN26, RCHY1, SPPL3, TACC1, ICE1, TIPRL, SLC2A10, ARL2BP,
ALDH2

Genes annotated directly: confidence 2, Array (925):
PPARGC1A, LMAN1L, NCKAP1, EPHX1, PPP4R3B, NBR1, TPCN1, ERMP1, RPL36AL, ADGRL2, COPG1, SOX9, GLT8D1, ATAD1, CUL3, PAK1, MORF4L1, SLC3A2, ATP5IF1, ACSL3, RPL34, NRAS, DYNLRB1, ACO2, RC3H2,
PDIA3, C5orf51, ANKIB1, COL6A3, CCNT2, PLD3, PPT2, RACK1, PRKAR2A, CDC42, NDUFV2, BMPR1A, RPS5, TNKS2, LRRC28, STT3B, MGAT4A, CCND2, SLC29A1, DDX6, FERMT2, RPN1, GLG1, SLC31A2, SURF4,
CREG1, RNF150, IL6ST, KLHL9, MAP3K1, EDEM3, KMT2A, SF3B1, ITGA6, MDH1, CPEB4, ATXN1, SDHA, WFDC2, PNRC1, PPIA, SLC25A5, MORF4L2, MAB21L3, DLG5, TMSB4X, HADH, ZMAT2, HMGN4, UBA1,
ARHGAP35, USP7, PPM1A, NXF1, ATP6V0E1, TMEM254, FLNB, PHIP, COPZ2, EIF5A, PNRC2, STX5, RPL19, KANK4, STRN, ASCC3, FBXL5, FRMD6, GHITM, COL6A1, GOT2, RAB14, MIR212, NDFIP2, MED13,
PCYOX1, CCNI, PDCD4, CYP2B6B, HSPA5, CD44, NPEPPS, CPSF6, ZBTB17, PBX2, IQGAP1, ANPEP, MPZL1, ANXA11, SCD5, WAC, EMP2, PDHA1, TFRC, ZBTB20, PIK3C2A, LOC100515348, KCMF1, GMDS, MKLN1,
NDUFA12, TUBA4A, EIF3L, KCNMA1, FBXO32, PPP1CB, TRAM1, CSDE1, TFG, ATP5MC2, SLC6A8, FBN1, FHIP2A, PRDM2, KIF5B, EPB41L1, UTRN, PICALM, F5, NRIP3, FRS2, SDC4, TRIP12, LOC102165761, RPL24,
PAK2, RTN3, BIRC6, SLC44A1, DAG1, FOXO3, RHPN2, TM9SF4, CDC73, NCOA6, RPL6, C11orf52, PSENEN, SERP1, SLK, LOC100127131, ARL6IP6, LUM, UBE2J1, SNTB1, CD164, FAM3B, POSTN, LOC100624648, NFIB,
TXNIP, EMC4, DNAJC10, TXNDC15, PPP3CA, FBXL20, FEM1B, PSMB4, HSD17B4, CRISP3, PPP1R2, CD59, EIF4EBP2, GABARAP, PRIMA1, VEGFA, CAV1, AP1G1, EPRS1, MIR370, KLHL24, LOC100154071, RNF13, CCDC6, CD47,
UBN2, MCL1, LOC100739719, CEBPZ, ABI3BP, TNS3, EHF, TSPAN1, SMC3, S100A11, ITM2C, SREBF2, SLC60A1, NIPSNAP3A, MAGED1, SHTN1, SLC16A10, COL6A2, NPTN, A0A287BDP1_PIG, HIF1A, TAOK1, TAB2, AIMP1, SRPRB,
MAP4K3, EIF3H, TMEM131, LDHB, TM9SF3, CYB561, FKBP1A, EGFR, CBX3, XBP1, SLC39A7, WASHC5, RNF4, CTDSPL, GSK3B, CNGB1, RPS18, PCMTD1, RPRD2, MYOF, UGGT1, MAX, PRKCI, PIK3AP1, BPNT2,
EIF4A2, ZDHHC6, ARHGAP42, HSPD1, PSMB6, GPT2, DCN, EIF3K, AP3M1, ATG4A, SSR3, VPS29, MICU2, AUTS2, DLG1, CAPN2, SESN3, EMSY, LOC100737113, A0A5G2QBT0_PIG, BSG, CCDC149, SAT1, SMPDL3A, DCTD,
CNOT6L, ACTR3, CXADR, LOC100515554, NDUFS4, COX5A, TAGLN, ERGIC2, SLC30A6, PUM2, PTBP3, UCHL3, SLC30A7, CLTC, GOLM2, FRMD4B, LOC100158121-2, KLHL22, CCPG1, FXYD2, AKR1A1, SP3, FTL, TRPC4AP, UBE2K,
ESRRG, MED6, PPIB, ZNF644, ENPP4, CCL28, PAFAH1B1, KLK1, THOC2, PIAS1, ANTXR1, CLIC4, SLC30A9, SUN2, ANK2, PABPN1, NDUFV3, RRAGA, COL1A2, HACD2, PPP1R12A, COL3A1, SC5D, SORT1, CHIC2,
COX7A2L, VCL, BAZ2B, ABHD16A, ARRDC4, EPHX2, ELL2, TBL1XR1, CHPF2, SLA-DRB1, PTP4A1, KRT8, RAB1A, TXNDC12, ZFP36L1, HSP90AB1, ANAPC16, ATF6, ZC3H13, ELAPOR1, FBXO21, DDX17, PARVA, HNRNPF, RB1CC1,
ARF1, MSL3, ATP6V1A, UBR4, EXOC4, FRY, DAD1, SRF, LCLAT1, SLC38A9, EIF5, OTUD5, TOMM20, NTRK3, EXOSC7, AKAP11, ASH1L, SLC38A2, CPD, AMOTL1, PRKAR2B, MRPL17, PLP2, UBAP2, EIF4G3,
RPL12, ALG10, ABCB10, ETV6, TLR3, KHDC4, MMADHC, PHF20L1, KARS1, OLA1, EPB41L4B, PDE4D, COPZ1, RPS6, UBB, PGK1, SRRM2, TM9SF2, CLOCK, MLEC, RPL14, RAB15, SLC22A3, RALGAPB, SEC61A1,
RAB2A, CTSH, SQLE, TMSB10, PKM, NF1, ANKRD9, PPA1, QKI, COX6A1, POLR2F, SLC31A1, LPCAT3, OGT, ALG11, MYH11, BRD2, UQCRC2, RPSA, NCOA1, TRAPPC6B, PPP2CB, ACVR1B, FCGRT, SPARCL1,
KIT, UBE2L3, LMBRD2, ATP5F1A, RPAP2, MTCL2, TET2, CLDN4, MTDH, ssc-miR-181d-5p, RHBDD2, CXCL12, ADNP, SCARB2, EIF2A, GAB1, TIMP3, AGFG1, HIPK1, RHOU, GMFB, VPS26A, CFLAR, CHMP4A, GREB1L,
GSC2, SLC9A1, NKX3-1, EXOC2, DDR1, TSC22D1, VCP, LYZ, CST3, ERP44, ZNF207, CACUL1, ACTR2, ROMO1, ARL15, SAR1A, SLA-2, LOC100621389-5, NEO1, NIPAL1, RDX, ATP2A3, H3-3A, DDOST, GALNT1,
SMARCA2, ACTG1, MDH2, CCDC25, ARFGEF3, HNRNPL, LTA4H, RNF146, UBA3, NDUFB8, BCAT2, SLAIN2, ESD, PAPOLA, ssc-miR-150, ARHGAP5, SERBP1, ANKRD17, SOS2, ILRUN, FXYD3, ELOVL5, DCAF7, AQP5, SPCS2,
DCTN4, SCFD1, ADGRG1, STAU2, IDH2, PLPP1, ND4L, ZBTB44, ACOX1, MAN1A2, BZW1, LGMN, ssc-miR-499-5p, CLCA1, TSPAN3, LENG8, PDZD8, MYL12A, TMED2, KRT18, RAB10, PRRX2, RPS24, TRIOBP, ATXN2,
IPO5, ACLY, R3HDM2, TUBB, COBLL1, NEDD4L, ZMYND11, SUMO2, NFE2L2, CCAR1, LOC100517166, ZAR1, PSAP, SLC25A3, B2M, A0A286ZUD7_PIG, MAGT1, VDAC3, GATM, FOLR2, MAPK1, GFPT1, LAPTM4A, PLPP3, CHST10,
LAMC1, SYNCRIP, ARL6IP1, HNRNPK, STAT3, MBNL3, OGA, NKTR, NFE2L1, TMEM141, MEA1, ARPC1A, GPCPD1, JOSD1, APLP2, ACTN1, LOC102164863, UBE4A, PAX9, SYPL1, GPM6B, FLOT1, DYNLL2, YEATS2, EIF4EBP1,
MYL9, YPEL5, F11R, FOXK2, ATP5MC1, BAG6, PABPC1, CRIM1, CSNK2A1, JMJD1C, POLH, PRRC2C, IGBP1, SUCLG1, SUZ12, RAD23B, IGFBP5, NOP58, PGM5, MACF1, KLHL28, STAT1, SMAD4, TSPAN13, STIM1,
UCHL5, SRD5A1, IST1, NUFIP2, PTMA, DDIT3, TPM2, ATF7IP, IDE, SLA-DQA, YWHAZ, OXA1L, SESN1, CYLD, LARP4, ENPP1, REEP3, CD9, GLTP, TBCD, ARFGAP3, ANXA5, DAZAP2, TIMP2, CHPT1,
TENT5C, TMEM87A, PPT1, SELENOP, GNA13, GP2, WDR82, PHLDA1, BECN1, TPD52, SUCLA2, ACSL1, ATRX, B4GALT1, UQCRC1, ZNF652, CES3, ASIC1, SSB, SEL1L, SEC63, CETN2, ABLIM1, COPA, BNIP3L,
DUSP1, PCBP2, SETBP1, PNISR, SRI, HSP90B1, CLCN3, DEGS1, SRSF1, YBX3, CUL1, ARFGEF2, YWHAH, CDC45, TMEM45A, MGP, ATP11B, BCL7C, LIMA1, CTSB, HACD3, RAB27B, FAM174B, TEAD1, ADD3,
UFL1, NAALADL2, SNU13, NAA25, MCCC2, GET4, MAL2, SLC40A1, ZKSCAN1, SOD1, ARPC2, BRK1, GAPDH, CREBRF, BRAF, RYK, CENATAC, NARS1, ITPR2, ZFHX3, RBM39, NSD3, LPO, RPS9, PRPF8,
MGA, SPINT2, PPP1CC, PSME3, NTRK2, ATF4, CTNNB1, RALGAPA1, YIPF3, DYRK1A, PLCB1, ARVCF, HSD17B8, PRCP, ARG2, SORBS2, PPP3CB, PIK3R1, SERTAD2, ACSS3, RNF10, VIM, NUDT4, TXN, CMPK1,
NIBAN1, MFSD6, KDELR3, PTDSS1, MRPS10, PPM1B, FOXO1, BMPR2, LRBA, FYCO1, SYNGR1, NT5C2, GNAI3, CDIPT, PDCD6IP, ZNF148, TAX1BP1, RIOK3, LIN7C, EDF1, AFF4, DPY30, ALDH1L2, PGRMC2, TUT4,
DTNB, GOLGA1, GLUL, GGN, FAXC, PHYH, UGDH, LAPTM4B, TFCP2L1, AIDA, HSD17B10, RBM47, CLDN22, CNOT1, DPM1, FUBP1, TMED10, ssc-miR-202-5p, ACTN4, PIK3C3, CDK4, LOC100737768, ATF6B, RRBP1, YWHAQ,
LMAN1, STX17, MYRIP, SEC62, SHOC2, SEC11C, KMT2E, SMARCA5, LARP1, RPS27, CLINT1, ALDH18A1, TC2N, COX7A1, THRAP3, HNRNPA1, GJA1, HTRA1, MYO1D, AGPS, SYNJ2BP, LIFR, BPNT1, F1S4M2_PIG, CAPZB,
NISCH, BCLAF1, CNIH4, GTF2A2, ID2, VAPB, MEAF6, APEX1, MAPRE2, PEX19, SEC31A, MBNL1, HLA-DRA, USP24, CSNK2A2, DBNDD2, ETV1, ANXA2, PERP, MED13L, DIMT1, FGFR2, HNRNPC, EIF6, FCN2,
RPL10A, ABCE1, MCFD2, EEF1B2, NELFCD, SEC24D, RSF1, TGFBR2, CPNE3, ACTR1B, NUCKS1, REPS1, CD109, IGF1, QDPR, H1-3, HUWE1, ATP1B1, PRDX1, ERAL1, ACTR10, PBX1, VMO1, CCNG1, RGS5,
CHP1, ST13, FDFT1, A2M, EI24, RBMX, ALCAM, TET1, TAF9B, EXOC1, TLR4, ARID2, FNDC3B, SELENOF, CLDND1, DHRS3, SDCBP, HECTD2, CPEB3, CCDC186, TMEM144, MYO5C, DGCR2, SARAF, I3LBH4_PIG,
KRTCAP2, DNAJC3, FN1, HMBOX1, AGER, TPM1, ATL2, OXR1, VAMP7, LOC100624650, CMAH, EIF4H, ABCB7, ERCC3, BBX, SLC39A8, GANAB, PCBP1, MED28, TOMM22, HSP90AA1, HNRNPUL1, G3BP1, SERINC1, TAF1,
CREB3L2, ATAT1, ARCN1, SLC39A9, TMBIM4, TTC7B, MPPED2, LGALS8, RBL2, ERGIC1, GOSR1, TMEM248, ITPA, FOXN3, STT3A, LY6G5B, GOLPH3L, NACA, TLK1, USP9X, FRYL, USO1, NCEH1, GPBP1, SPATS2

Genes annotated directly: confidence 3, Array (59):
ND5 EEF1A1 ND3 SON CALM1 ACTB RPS3 MIR328 SSR2 COX3 ND1 LAMP2 DPP4 ND4 APP PLCB4 RPL8 ssc-miR-10a-5p ATP5F1B TMEM59 ATP6 DDX39B GNAS TP23 RPS12
BPIFA2 ND2 LOC100519675 JCHAIN ITM2B YWHAB COX1 SRPRA CFL1 RPL5 SAL1 RPS4X TMBIM6 RPL4 ATP1A1 LOC100511607 FABP6 BPIFA1 GPI CA6 NUDT3 COX2 MUC13 IGF2 JAK1
SDHB ACTA2 HSPA8 TSC22D3 ATP8 CYTB TMEM9B SPARC NFAT5

Term: salivary gland
The glands of the oral cavity whose combined secretion constitutes the saliva.
Identifier: BTO:0001203
Parent terms: is a exocrine gland; part of mouth
